PC(18:3(6Z,9Z,12Z)/18:1(9Z))
Homo sapiens, Harmonizome dataset HMDB Metabolites of Enzymes

Link: http://www.hmdb.ca/metabolites/HMDB08170
Set type: metabolite
Association: protein-metabolite associations by manual literature curation
Measurement: association by literature curation

Genes (77):
ABCB4, APOA5, ARFGAP1, ATP10A, ATP10B, ATP10D, ATP11A, ATP11B, ATP11C, ATP8A1, ATP8A2, ATP8B1, ATP8B2, ATP8B3, ATP8B4, ATP9A, BDH1, CEPT1, CHKA, CHPT1, CLC, LCAT, LPCAT1, LPCAT2, LPCAT3,
LRAT, LYPLA1, LYPLA2, MOGAT2, PCTP, PCYT1A, PCYT1B, PEBP1, PEBP4, PEMT, PITPNA, PITPNB, PITPNM1, PITPNM2, PITPNM3, PLA2G10, PLA2G12A, PLA2G12B, PLA2G15, PLA2G1B, PLA2G2A, PLA2G2C, PLA2G2D, PLA2G2E, PLA2G2F,
PLA2G3, PLA2G4A, PLA2G4B, PLA2G4C, PLA2G4D, PLA2G4E, PLA2G4F, PLA2G5, PLA2G6, PLB1, PLCD3, PLD1, PLD2, PLD3, PLD4, PLD6, PLSCR1, PLSCR2, PLSCR3, PLSCR4, PLSCR5, PLTP, PNPLA6, PTDSS1, SCGB1A1,
SGMS1, SGMS2
